GO term: histone reader activity
Species: Candida dubliniensis CD36
Database: Gene Ontology annotations
Description: A chromatin adaptor activity that brings together a protein and a specific form of histone, either modified by a post-translational modification, or the unmodified form. Histone readers have roles in many processes, including in centromere function or in modulating the accessibility of cis-regulatory regions to the transcription machinery.
Identifier: GO:0140566
Synonyms: histone reader
Parent terms: is a chromatin-protein adaptor activity
Aspect: molecular function
Evidence codes: IEA electronic annotation

Genes annotated directly (1):
- BLM3 (Blm3p): enables, IEA
